Gene list: MP_SCAPULAR_BONE_FORAMEN
Species: Mus musculus
Database: MSigDB 2026.2.Mm, Mammalian Phenotype Ontology
Description: presence of a hole in either or both of the large, flat bones of the back part of the shoulder
Exact source: MP:0004342

Members (5):
- Bmper (BMP-binding endothelial regulator)
- Ptch1 (patched 1)
- Tbx15 (T-box 15)
- Vps25 (vacuolar protein sorting 25)
- Wnt7a (WNT family member 7A)
